L-proline catabolic process
Homo sapiens, Gene Ontology annotations

The chemical reactions and pathways resulting in the breakdown of L-proline.

Identifier: GO:0006562
Synonyms: proline breakdown; proline catabolism; proline degradation
Parent terms: is a L-proline metabolic process; is a amino acid catabolic process; is a proteinogenic amino acid catabolic process
Aspect: biological process
Evidence codes: IBA biological aspect of ancestor; IDA direct assay; IEA electronic annotation; TAS traceable author statement

Genes annotated directly (5):
- A0AAG2SXN7: involved in, IEA
- ALDH4A1 (aldehyde dehydrogenase 4 family member A1): involved in, IEA
- DAO (D-amino acid oxidase): involved in, IDA PMID:16616139; IBA
- PRODH (proline dehydrogenase 1): involved in, TAS; IEA; IBA
- PRODH2 (proline dehydrogenase 2): involved in, TAS; IEA
